Phenotype: loss of dopaminergic neurons
Species: Rattus norvegicus
Database: Rat Genome Database, Mammalian Phenotype annotations
Description: loss of the neurons that utilize dopamine as a neurotransmitter, commonly due to an apoptotic event
Identifier: MP:0003244
Parent terms: is a abnormal dopaminergic neuron morphology

Genes whose perturbation gives this phenotype (2):
- Park7 (Parkinsonism associated deglycase): PMID:24969022
- Pink1 (PTEN induced kinase 1): PMID:24969022
